Organism: Homo sapiens
Source: miEAA, GO Annotations indirect mature

microRNAs (614):
hsa-let-7a-5p, hsa-let-7b-5p, hsa-let-7c-5p, hsa-let-7d-3p, hsa-let-7d-5p, hsa-let-7e-5p, hsa-let-7f-5p, hsa-let-7g-5p, hsa-let-7i-5p, hsa-miR-1-3p, hsa-miR-100-3p, hsa-miR-100-5p, hsa-miR-101-3p, hsa-miR-103a-2-5p, hsa-miR-106a-3p, hsa-miR-106b-5p, hsa-miR-10a-3p, hsa-miR-10a-5p, hsa-miR-10b-5p, hsa-miR-1180-3p, hsa-miR-1197, hsa-miR-1207-5p, hsa-miR-1224-5p, hsa-miR-1225-3p, hsa-miR-1226-3p,
hsa-miR-1227-3p, hsa-miR-1228-3p, hsa-miR-1229-3p, hsa-miR-122b-5p, hsa-miR-1233-5p, hsa-miR-1236-3p, hsa-miR-1238-5p, hsa-miR-124-3p, hsa-miR-1243, hsa-miR-1249-5p, hsa-miR-1252-3p, hsa-miR-1255a, hsa-miR-1255b-5p, hsa-miR-1257, hsa-miR-1258, hsa-miR-125a-3p, hsa-miR-1264, hsa-miR-1266-3p, hsa-miR-1268a, hsa-miR-1268b, hsa-miR-1270, hsa-miR-1271-5p, hsa-miR-1272, hsa-miR-1273h-5p, hsa-miR-1276,
hsa-miR-1277-5p, hsa-miR-128-3p, hsa-miR-1285-3p, hsa-miR-1292-3p, hsa-miR-1303, hsa-miR-130a-3p, hsa-miR-130b-3p, hsa-miR-132-3p, hsa-miR-1321, hsa-miR-133a-3p, hsa-miR-133b, hsa-miR-135a-3p, hsa-miR-139-5p, hsa-miR-140-5p, hsa-miR-143-3p, hsa-miR-144-3p, hsa-miR-145-5p, hsa-miR-146b-5p, hsa-miR-148a-3p, hsa-miR-148b-3p, hsa-miR-149-3p, hsa-miR-149-5p, hsa-miR-152-3p, hsa-miR-155-3p, hsa-miR-155-5p,
hsa-miR-15a-5p, hsa-miR-16-1-3p, hsa-miR-16-2-3p, hsa-miR-16-5p, hsa-miR-17-5p, hsa-miR-181a-2-3p, hsa-miR-181a-5p, hsa-miR-181b-5p, hsa-miR-181c-5p, hsa-miR-181d-3p, hsa-miR-181d-5p, hsa-miR-182-5p, hsa-miR-1827, hsa-miR-183-5p, hsa-miR-184, hsa-miR-185-3p, hsa-miR-185-5p, hsa-miR-186-5p, hsa-miR-18a-3p, hsa-miR-18a-5p, hsa-miR-18b-5p, hsa-miR-1909-3p, hsa-miR-1910-3p, hsa-miR-1913, hsa-miR-1914-3p,
hsa-miR-192-5p, hsa-miR-193a-3p, hsa-miR-193a-5p, hsa-miR-193b-3p, hsa-miR-193b-5p, hsa-miR-195-3p, hsa-miR-196a-3p, hsa-miR-197-3p, hsa-miR-197-5p, hsa-miR-19a-3p, hsa-miR-19b-3p, hsa-miR-203a-3p, hsa-miR-203a-5p, hsa-miR-204-5p, hsa-miR-205-5p, hsa-miR-208a-5p, hsa-miR-208b-5p, hsa-miR-21-5p, hsa-miR-211-3p, hsa-miR-211-5p, hsa-miR-2114-3p, hsa-miR-212-3p, hsa-miR-215-5p, hsa-miR-216a-3p, hsa-miR-222-3p,
hsa-miR-223-3p, hsa-miR-2276-5p, hsa-miR-23b-3p, hsa-miR-2467-3p, hsa-miR-2467-5p, hsa-miR-25-3p, hsa-miR-26a-5p, hsa-miR-26b-5p, hsa-miR-27a-3p, hsa-miR-27b-3p, hsa-miR-28-5p, hsa-miR-297, hsa-miR-29a-3p, hsa-miR-29b-2-5p, hsa-miR-301a-3p, hsa-miR-301b-3p, hsa-miR-302b-5p, hsa-miR-302c-3p, hsa-miR-302d-5p, hsa-miR-3074-5p, hsa-miR-30a-3p, hsa-miR-30a-5p, hsa-miR-30b-3p, hsa-miR-30b-5p, hsa-miR-30c-1-3p,
hsa-miR-30c-2-3p, hsa-miR-30c-5p, hsa-miR-30d-3p, hsa-miR-30d-5p, hsa-miR-30e-3p, hsa-miR-30e-5p, hsa-miR-3117-3p, hsa-miR-3119, hsa-miR-3122, hsa-miR-3124-3p, hsa-miR-3125, hsa-miR-3127-5p, hsa-miR-3140-3p, hsa-miR-3145-5p, hsa-miR-3148, hsa-miR-3150b-3p, hsa-miR-3152-5p, hsa-miR-3156-3p, hsa-miR-3157-5p, hsa-miR-3175, hsa-miR-3176, hsa-miR-3179, hsa-miR-3182, hsa-miR-3185, hsa-miR-3187-3p,
hsa-miR-3187-5p, hsa-miR-3190-3p, hsa-miR-3191-3p, hsa-miR-3192-5p, hsa-miR-3202, hsa-miR-320a-3p, hsa-miR-323b-3p, hsa-miR-324-3p, hsa-miR-328-3p, hsa-miR-329-3p, hsa-miR-329-5p, hsa-miR-331-3p, hsa-miR-335-3p, hsa-miR-335-5p, hsa-miR-337-3p, hsa-miR-339-5p, hsa-miR-340-3p, hsa-miR-342-3p, hsa-miR-34b-3p, hsa-miR-3609, hsa-miR-361-3p, hsa-miR-3612, hsa-miR-3613-3p, hsa-miR-3614-3p, hsa-miR-3614-5p,
hsa-miR-3616-5p, hsa-miR-3619-3p, hsa-miR-362-3p, hsa-miR-3620-3p, hsa-miR-3622b-5p, hsa-miR-3646, hsa-miR-3654, hsa-miR-365a-5p, hsa-miR-365b-5p, hsa-miR-3660, hsa-miR-3666, hsa-miR-3667-3p, hsa-miR-3677-5p, hsa-miR-3681-3p, hsa-miR-3685, hsa-miR-3686, hsa-miR-3689a-3p, hsa-miR-3689b-3p, hsa-miR-3689c, hsa-miR-369-3p, hsa-miR-371a-5p, hsa-miR-371b-5p, hsa-miR-372-5p, hsa-miR-373-5p, hsa-miR-374a-5p,
hsa-miR-374b-5p, hsa-miR-375-3p, hsa-miR-376a-5p, hsa-miR-377-5p, hsa-miR-378a-3p, hsa-miR-378b, hsa-miR-378c, hsa-miR-378d, hsa-miR-378e, hsa-miR-378f, hsa-miR-378h, hsa-miR-378i, hsa-miR-379-3p, hsa-miR-380-3p, hsa-miR-380-5p, hsa-miR-382-5p, hsa-miR-383-3p, hsa-miR-383-5p, hsa-miR-3910, hsa-miR-3913-5p, hsa-miR-3915, hsa-miR-3916, hsa-miR-3918, hsa-miR-3922-3p, hsa-miR-3925-5p,
hsa-miR-3927-3p, hsa-miR-3928-3p, hsa-miR-3928-5p, hsa-miR-3929, hsa-miR-3934-5p, hsa-miR-3941, hsa-miR-3942-3p, hsa-miR-3943, hsa-miR-3944-5p, hsa-miR-3977, hsa-miR-3978, hsa-miR-411-3p, hsa-miR-411-5p, hsa-miR-412-3p, hsa-miR-422a, hsa-miR-423-5p, hsa-miR-4252, hsa-miR-4257, hsa-miR-4261, hsa-miR-4264, hsa-miR-4268, hsa-miR-4270, hsa-miR-4284, hsa-miR-4286, hsa-miR-4287,
hsa-miR-4290, hsa-miR-4294, hsa-miR-4295, hsa-miR-4297, hsa-miR-4301, hsa-miR-4306, hsa-miR-4307, hsa-miR-4311, hsa-miR-4313, hsa-miR-432-3p, hsa-miR-4328, hsa-miR-433-3p, hsa-miR-4421, hsa-miR-4434, hsa-miR-4435, hsa-miR-4441, hsa-miR-4445-3p, hsa-miR-4446-5p, hsa-miR-4451, hsa-miR-4452, hsa-miR-4458, hsa-miR-4464, hsa-miR-4470, hsa-miR-4471, hsa-miR-4473,
hsa-miR-4475, hsa-miR-4478, hsa-miR-4486, hsa-miR-4495, hsa-miR-4496, hsa-miR-4500, hsa-miR-4504, hsa-miR-450a-1-3p, hsa-miR-450b-3p, hsa-miR-4516, hsa-miR-4526, hsa-miR-4531, hsa-miR-4537, hsa-miR-454-3p, hsa-miR-454-5p, hsa-miR-455-3p, hsa-miR-4633-5p, hsa-miR-4637, hsa-miR-4638-3p, hsa-miR-4644, hsa-miR-4645-3p, hsa-miR-4649-3p, hsa-miR-4655-5p, hsa-miR-4662a-5p, hsa-miR-4671-3p,
hsa-miR-4684-5p, hsa-miR-4685-3p, hsa-miR-4685-5p, hsa-miR-4687-3p, hsa-miR-4689, hsa-miR-4690-3p, hsa-miR-4695-3p, hsa-miR-4699-5p, hsa-miR-4701-5p, hsa-miR-4708-5p, hsa-miR-4709-3p, hsa-miR-4714-3p, hsa-miR-4715-5p, hsa-miR-4716-5p, hsa-miR-4719, hsa-miR-4720-3p, hsa-miR-4720-5p, hsa-miR-4722-3p, hsa-miR-4722-5p, hsa-miR-4726-3p, hsa-miR-4728-5p, hsa-miR-4731-3p, hsa-miR-4733-3p, hsa-miR-4735-3p, hsa-miR-4739,
hsa-miR-4747-5p, hsa-miR-4748, hsa-miR-4753-3p, hsa-miR-4755-3p, hsa-miR-4755-5p, hsa-miR-4756-5p, hsa-miR-4758-5p, hsa-miR-4760-5p, hsa-miR-4761-5p, hsa-miR-4763-3p, hsa-miR-4763-5p, hsa-miR-4766-5p, hsa-miR-4768-5p, hsa-miR-4769-3p, hsa-miR-4770, hsa-miR-4773, hsa-miR-4774-3p, hsa-miR-4775, hsa-miR-4781-3p, hsa-miR-4784, hsa-miR-4793-3p, hsa-miR-4795-5p, hsa-miR-4796-3p, hsa-miR-4797-3p, hsa-miR-4797-5p,
hsa-miR-4799-5p, hsa-miR-4801, hsa-miR-483-3p, hsa-miR-483-5p, hsa-miR-484, hsa-miR-485-5p, hsa-miR-486-3p, hsa-miR-494-3p, hsa-miR-495-5p, hsa-miR-498-5p, hsa-miR-5000-5p, hsa-miR-5002-5p, hsa-miR-5003-5p, hsa-miR-5006-3p, hsa-miR-5006-5p, hsa-miR-500b-3p, hsa-miR-501-5p, hsa-miR-506-3p, hsa-miR-506-5p, hsa-miR-507, hsa-miR-508-5p, hsa-miR-5089-5p, hsa-miR-509-3p, hsa-miR-510-3p, hsa-miR-512-3p,
hsa-miR-513a-5p, hsa-miR-5189-5p, hsa-miR-518b, hsa-miR-518f-3p, hsa-miR-5190, hsa-miR-5193, hsa-miR-5194, hsa-miR-5196-5p, hsa-miR-520f-3p, hsa-miR-532-3p, hsa-miR-532-5p, hsa-miR-541-5p, hsa-miR-545-5p, hsa-miR-548a-3p, hsa-miR-548aa, hsa-miR-548ah-5p, hsa-miR-548al, hsa-miR-548an, hsa-miR-548ap-3p, hsa-miR-548ar-3p, hsa-miR-548at-5p, hsa-miR-548av-3p, hsa-miR-548az-3p, hsa-miR-548az-5p, hsa-miR-548c-3p,
hsa-miR-548e-3p, hsa-miR-548f-3p, hsa-miR-548g-3p, hsa-miR-548l, hsa-miR-548s, hsa-miR-548t-3p, hsa-miR-548t-5p, hsa-miR-550b-2-5p, hsa-miR-550b-3p, hsa-miR-551b-5p, hsa-miR-557, hsa-miR-5571-5p, hsa-miR-5579-5p, hsa-miR-5581-5p, hsa-miR-5582-3p, hsa-miR-5589-3p, hsa-miR-561-5p, hsa-miR-563, hsa-miR-567, hsa-miR-5685, hsa-miR-5692a, hsa-miR-5692b, hsa-miR-5692c, hsa-miR-5699-3p, hsa-miR-5703,
hsa-miR-5705, hsa-miR-573, hsa-miR-580-3p, hsa-miR-581, hsa-miR-583, hsa-miR-584-5p, hsa-miR-585-3p, hsa-miR-587, hsa-miR-588, hsa-miR-593-3p, hsa-miR-603, hsa-miR-6077, hsa-miR-6083, hsa-miR-6086, hsa-miR-6088, hsa-miR-6089, hsa-miR-612, hsa-miR-615-3p, hsa-miR-616-3p, hsa-miR-616-5p, hsa-miR-623, hsa-miR-624-3p, hsa-miR-625-3p, hsa-miR-625-5p, hsa-miR-636,
hsa-miR-642a-5p, hsa-miR-642b-5p, hsa-miR-647, hsa-miR-6499-3p, hsa-miR-650, hsa-miR-6500-3p, hsa-miR-6507-5p, hsa-miR-651-3p, hsa-miR-6510-5p, hsa-miR-6511a-5p, hsa-miR-6511b-5p, hsa-miR-6512-3p, hsa-miR-6513-5p, hsa-miR-6515-5p, hsa-miR-6516-5p, hsa-miR-653-5p, hsa-miR-656-3p, hsa-miR-659-3p, hsa-miR-661, hsa-miR-665, hsa-miR-6715a-3p, hsa-miR-6719-3p, hsa-miR-6720-5p, hsa-miR-6721-5p, hsa-miR-6722-3p,
hsa-miR-6727-3p, hsa-miR-6728-5p, hsa-miR-6730-3p, hsa-miR-6731-5p, hsa-miR-6732-3p, hsa-miR-6732-5p, hsa-miR-6734-3p, hsa-miR-6736-3p, hsa-miR-6738-5p, hsa-miR-6740-5p, hsa-miR-6744-5p, hsa-miR-6748-3p, hsa-miR-6750-5p, hsa-miR-6754-3p, hsa-miR-6754-5p, hsa-miR-6771-3p, hsa-miR-6777-3p, hsa-miR-6778-5p, hsa-miR-6779-5p, hsa-miR-6780a-5p, hsa-miR-6782-3p, hsa-miR-6782-5p, hsa-miR-6785-5p, hsa-miR-6787-3p, hsa-miR-6788-5p,
hsa-miR-6791-3p, hsa-miR-6795-3p, hsa-miR-6797-5p, hsa-miR-6798-5p, hsa-miR-6799-5p, hsa-miR-6803-3p, hsa-miR-6805-5p, hsa-miR-6806-3p, hsa-miR-6807-5p, hsa-miR-6808-5p, hsa-miR-6809-3p, hsa-miR-6809-5p, hsa-miR-6811-5p, hsa-miR-6817-5p, hsa-miR-6818-3p, hsa-miR-6818-5p, hsa-miR-6822-5p, hsa-miR-6823-3p, hsa-miR-6827-3p, hsa-miR-6827-5p, hsa-miR-6829-3p, hsa-miR-6829-5p, hsa-miR-6830-3p, hsa-miR-6830-5p, hsa-miR-6831-5p,
hsa-miR-6832-3p, hsa-miR-6832-5p, hsa-miR-6833-3p, hsa-miR-6837-3p, hsa-miR-6837-5p, hsa-miR-6840-3p, hsa-miR-6842-3p, hsa-miR-6846-5p, hsa-miR-6848-5p, hsa-miR-6849-3p, hsa-miR-6858-5p, hsa-miR-6859-5p, hsa-miR-6860, hsa-miR-6864-5p, hsa-miR-6868-3p, hsa-miR-6881-3p, hsa-miR-6882-3p, hsa-miR-6882-5p, hsa-miR-6883-3p, hsa-miR-6883-5p, hsa-miR-6884-5p, hsa-miR-6892-3p, hsa-miR-6893-5p, hsa-miR-6894-3p, hsa-miR-6895-3p,
hsa-miR-7-5p, hsa-miR-7106-5p, hsa-miR-7113-5p, hsa-miR-7152-3p, hsa-miR-7152-5p, hsa-miR-7159-3p, hsa-miR-7160-5p, hsa-miR-7515, hsa-miR-759, hsa-miR-764, hsa-miR-766-3p, hsa-miR-769-3p, hsa-miR-7703, hsa-miR-7847-3p, hsa-miR-7852-3p, hsa-miR-7974, hsa-miR-7977, hsa-miR-8059, hsa-miR-8061, hsa-miR-8062, hsa-miR-8066, hsa-miR-8070, hsa-miR-8085, hsa-miR-8485, hsa-miR-875-3p,
hsa-miR-877-3p, hsa-miR-887-5p, hsa-miR-891b, hsa-miR-892b, hsa-miR-92a-3p, hsa-miR-93-3p, hsa-miR-93-5p, hsa-miR-939-3p, hsa-miR-940, hsa-miR-942-5p, hsa-miR-95-5p, hsa-miR-9500, hsa-miR-96-5p, hsa-miR-98-5p

microRNA set: cellular response to cAMP (GO:0071320)
